Organism: Mus musculus
Source: miEAA, GO Annotations indirect mature

microRNAs (19):
mmu-let-7i-5p, mmu-miR-1199-5p, mmu-miR-124-3p, mmu-miR-130a-3p, mmu-miR-142a-3p, mmu-miR-146a-5p, mmu-miR-149-5p, mmu-miR-155-5p, mmu-miR-17-5p, mmu-miR-181b-5p, mmu-miR-1896, mmu-miR-1934-5p, mmu-miR-223-3p, mmu-miR-24-3p, mmu-miR-301b-3p, mmu-miR-410-5p, mmu-miR-425-5p, mmu-miR-760-3p, mmu-miR-98-5p

microRNA set: interleukin-6 receptor binding (GO:0005138)
